Relations of Homo sapiens XPO4 in MSigDB transcription factor motif sets, through Pathway Commons

XPO4 has its expression controlled by FOXA1; FOXF2; FOXJ1; IRF1; SMAD1; SREBF1.